Delta-Notch Signaling Pathway(Mus musculus)
Mus musculus (genes given as human orthologs), Harmonizome dataset WikiPathways Pathways 2014

Link: http://www.wikipathways.org/instance/WP265_r69189
Set type: pathway

Genes (81):
- PSEN2 (presenilin 2)
- DTX1 (deltex E3 ubiquitin ligase 1)
- PIK3R2 (phosphoinositide-3-kinase regulatory subunit 2)
- LEF1 (lymphoid enhancer binding factor 1)
- HIVEP3 (HIVEP zinc finger 3)
- NCOR2 (nuclear receptor corepressor 2)
- MAML3 (mastermind like transcriptional coactivator 3)
- CIRSR (corepressor of RBPJ and splicing regulator)
- MAPK1 (mitogen-activated protein kinase 1)
- MEF2C (myocyte enhancer factor 2C)
- EGF (epidermal growth factor)
- JUN (Jun proto-oncogene, AP-1 transcription factor subunit)
- MFNG (MFNG O-fucosylpeptide 3-beta-N-acetylglucosaminyltransferase)
- NCOR1 (nuclear receptor corepressor 1)
- TCF3 (transcription factor 3)
- SAP30 (Sin3A associated protein 30)
- NFKBIA (NFKB inhibitor alpha)
- RING1 (ring finger protein 1)
- APH1B (aph-1B gamma-secretase subunit)
- HES1 (hes family bHLH transcription factor 1)
- NOTCH2 (notch receptor 2)
- CUL1 (cullin 1)
- CCN3 (cellular communication network factor 3)
- FURIN (furin, paired basic amino acid cleaving enzyme)
- HDAC2 (histone deacetylase 2)
- AKT1 (AKT serine/threonine kinase 1)
- YY1 (YY1 transcription factor)
- DLL4 (delta like canonical Notch ligand 4)
- SNW1 (SNW domain containing 1)
- RELA (RELA proto-oncogene, NF-kB subunit)
- HDAC1 (histone deacetylase 1)
- SMAD3 (SMAD family member 3)
- FHL1 (four and a half LIM domains 1)
- EGFR (epidermal growth factor receptor)
- JAG2 (jagged canonical Notch ligand 2)
- RBX1 (ring-box 1)
- PIK3R1 (phosphoinositide-3-kinase regulatory subunit 1)
- CNTFR (ciliary neurotrophic factor receptor)
- CNTN1 (contactin 1)
- ASCL1 (achaete-scute family bHLH transcription factor 1)
- SKP2 (S-phase kinase associated protein 2)
- TP53 (tumor protein p53)
- WDR12 (WD repeat domain 12)
- STAT3 (signal transducer and activator of transcription 3)
- JAG1 (jagged canonical Notch ligand 1)
- ZFPM1 (zinc finger protein, FOG family member 1)
- SIN3A (SIN3 transcription regulator family member A)
- NOTCH1 (notch receptor 1)
- NUMBL (NUMB like endocytic adaptor protein)
- SKP1 (S-phase kinase associated protein 1)
- NOTCH4 (notch receptor 4)
- RBPJ (recombination signal binding protein for immunoglobulin kappa J region)
- HES5 (hes family bHLH transcription factor 5)
- NCSTN (nicastrin)
- LFNG (LFNG O-fucosylpeptide 3-beta-N-acetylglucosaminyltransferase)
- APP (amyloid beta precursor protein)
- ITCH (itchy E3 ubiquitin protein ligase)
- POFUT1 (protein O-fucosyltransferase 1)
- SMAD4 (SMAD family member 4)
- MAML1 (mastermind like transcriptional coactivator 1)
- HES6 (hes family bHLH transcription factor 6)
- NOTCH3 (notch receptor 3)
- MAPK3 (mitogen-activated protein kinase 3)
- GSK3B (glycogen synthase kinase 3 beta)
- CNTF (ciliary neurotrophic factor)
- HEY2 (hes related family bHLH transcription factor with YRPW motif 2)
- JAK2 (Janus kinase 2)
- SPEN (spen family transcriptional repressor)
- EP300 (EP300 lysine acetyltransferase)
- FBXW7 (F-box and WD repeat domain containing 7)
- DLL1 (delta like canonical Notch ligand 1)
- LCK (LCK proto-oncogene, Src family tyrosine kinase)
- NUMB (NUMB endocytic adaptor protein)
- CDK2 (cyclin dependent kinase 2)
- SMAD1 (SMAD family member 1)
- ADAM17 (ADAM metallopeptidase domain 17)
- PSEN1 (presenilin 1)
- ADAM10 (ADAM metallopeptidase domain 10)
- TLE1 (TLE family member 1, transcriptional corepressor)
- PSENEN (presenilin enhancer, gamma-secretase subunit)
- HEY1 (hes related family bHLH transcription factor with YRPW motif 1)
